inorganic anion transport
Xenopus laevis, Gene Ontology annotations

The directed movement of inorganic anions into, out of or within a cell, or between cells, by means of some agent such as a transporter or pore. Inorganic anions are atoms or small molecules with a negative charge which do not contain carbon in covalent linkage.

Identifier: GO:0015698
Parent terms: is a transport
Child terms with annotated genes: phosphate ion transport (13); chloride transport (34); molybdate ion transport (1); iodide transport (2); nitrate import (1); sulfate transmembrane transport (8)
Aspect: biological process
Evidence codes: IEA electronic annotation

Genes annotated directly (2):
- XB5954440.L (provisional ortholog of major facilitator superfamily domain containing 8 L homeolog): acts upstream of or within, IEA
- mfsd8.L (major facilitator superfamily domain containing 8 L homeolog): acts upstream of or within, IEA

Further genes annotated to more specific terms (56):
ankh.S, bsnd.S, cftr.L, cftr.S, clca1.2.L, clca1.3.L, clca1.L, clca3p.L, clca3p.S, clca4.L, clcn2.S, clcn3.L, clcn3.S, clcn5.L, clcn6.L, clcn7.L, clns1a.L, clns1a.S, gabra2.L, gabra2.S, gabrg2.L, glra2.L, glra2.S, glra3.L, glra3.S,
glrb.L, glrb.S, p2ry4.L, pacc1.L, slc12a1.L, slc12a2.L, slc12a2.S, slc12a3l.S, slc17a7.S, slc20a1.L, slc20a1.S, slc20a2.L, slc20a2.S, slc25a3.L, slc25a3.S, slc26a1.L, slc26a11.L, slc26a2.L, slc26a2.S, slc26a4.3.L, slc26a4.3.S, slc26a5.L, slc26a5.S, slc34a2.L, slc34a2.S,
slc34a3.L, slc37a2.L, slc5a5.L, slc5a8.L, slc61a1.S, xpr1.L
